# Paralysis MP:0000753

Organism: Mus musculus
Source: Enrichr library MGI Mammalian Phenotype Level 4 2024
Set type: genes associated with a phenotype
Resource: http://www.informatics.jax.org/

Genes (36):
Afg3l2, Aire, Aspa, Atp2b1, Cln6, Cln8, Clp1, Cth, Cx3cr1, Dync1h1, Egr2, Glb1, Hgs, Htra2, Htt, Ltn1, Mgat2, Mpz, Myd88, Mymk, Nfasc, Nmnat2, Plod1, Ptbp2, Rnf220,
Ryr1, Scarb2, Scn8a, Scyl1, Slc19a3, Sptbn4, Stac3, Tbce, Top2b, Uchl1, Usp14
